Compounds and their targets, DGIdb
Organism: Homo sapiens
Each line gives the genes, then the name.

MAPK8 (TTD); MAPK9 (TTD) -> PMID25991433-Compound-D2
MAPK8 (TTD); MAPK9 (TTD) -> PMID25991433-Compound-A10
MAPK8 (TTD); MAPK9 (TTD) -> PMID25991433-Compound-A7
MAPK8 (TTD); MAPK9 (TTD) -> PMID25991433-Compound-A8
MAPK8 (TTD); MAPK9 (TTD) -> PMID25991433-Compound-A9
MAPK8 (TTD); MAPK9 (TTD) -> PMID25991433-Compound-A11
MAPK8 (TTD); MAPK9 (TTD) -> PMID25991433-Compound-A3
MAPK8 (TTD); MAPK9 (TTD) -> PMID25991433-Compound-A5
MAPK8 (TTD); MAPK9 (TTD); MAPK10 (TTD) -> PMID25991433-Compound-J5
MAPK8 (TTD); MAPK9 (TTD); MAPK10 (TTD) -> PMID25991433-Compound-O3
MAPK8 (TTD); MAPK9 (TTD); MAPK10 (TTD) -> PMID25991433-Compound-P4
MAPK8 (TTD); MAPK9 (TTD); MAPK10 (TTD) -> PMID25991433-Compound-P6
MAPK8 (TTD); MAPK9 (TTD); MAPK10 (TTD) -> 7-azaindole derivative 1
MAPK8 (TTD); MAPK9 (TTD); MAPK10 (TTD) -> 7-azaindole derivative 3
MAPK8 (TTD); MAPK9 (TTD); MAPK10 (TTD) -> 7-azaindole derivative 5
MAPK8 (TTD); MAPK9 (TTD); MAPK10 (TTD) -> PMID25991433-Compound-F2
MAPK8 (TTD); MAPK9 (TTD); MAPK10 (TTD) -> PMID25991433-Compound-P5
MAPK8 (TTD); MAPK9 (TTD); MAPK10 (TTD) -> PMID25991433-Compound-J3
MAPK8 (TTD); MAPK9 (TTD); MAPK10 (TTD) -> PMID25991433-Compound-P1
MAPK8 (TTD); MAPK9 (TTD); MAPK10 (TTD) -> 7-azaindole derivative 2
MAPK8 (TTD); MAPK9 (TTD); MAPK10 (TTD) -> PMID25991433-Compound-J2
MAPK8 (TTD); PARP1 (TTD) -> BGP-15
MAPK8 (TTD, TdgClinicalTrial); MAPK10 (inhibitor; ChEMBL, GuideToPharmacology, TdgClinicalTrial); MAPK9 (TdgClinicalTrial) -> BRIMAPITIDE
MAPK8 (inhibitor; GuideToPharmacology) -> HALICIN
MAPK8 (inhibitor; GuideToPharmacology); MAST3 (inhibitor; GuideToPharmacology) -> COMPOUND 35 [PMID: 23916259]
MAPK9 (TTD) -> PMID25991433-Compound-C1
MAPK9 (inhibitor; ChEMBL); MAPK8 (inhibitor; ChEMBL); MAPK10 (inhibitor; ChEMBL) -> BENTAMAPIMOD
MAPK9 (inhibitor; GuideToPharmacology); MAPK10 (inhibitor; GuideToPharmacology) -> JNK INHIBITOR IX
MAPK9 (inhibitor; GuideToPharmacology); MAPK8 (inhibitor; GuideToPharmacology) -> YL5084
MAPKAPK2 (inhibitor; ChEMBL); ROCK1 (inhibitor; ChEMBL); ROCK2 (inhibitor; ChEMBL) -> AT-13148
MAPKAPK2 (inhibitor; GuideToPharmacology) -> GAMCEMETINIB
MAPKAPK2 (inhibitor; GuideToPharmacology) -> MK2A INHIBITOR
MAPKAPK2 (inhibitor; GuideToPharmacology); CDKN2A (JAX-CKB); BRAF (JAX-CKB) -> (10R)-10-METHYL-3-(6-METHYLPYRIDIN-3-YL)-9,10,11,12-TETRAHYDRO-8H-[1,4]DIAZEPINO[5',6':4,5]THIENO[3,2-F]QUINOLIN-8-ONE
MAPKAPK3 (inhibitor; GuideToPharmacology); MAPKAPK2 (inhibitor; GuideToPharmacology); MAPKAPK5 (inhibitor; GuideToPharmacology) -> COMPOUND 16 [PMID: 17480064]
MAPKAPK5 (inhibitor; ChEMBL, TdgClinicalTrial) -> GLPG-0259
MAPKAPK5 (inhibitor; GuideToPharmacology) -> GALAPAGOS MAPKAPK5 INHIBITOR D
MAPT (DTC) -> TCMDC-125286
MAPT (DTC) -> GNF-PF-521
MAPT (DTC) -> 2-MERCAPTOETHANESULFONIC ACID
MAPT (DTC) -> SDZ-201106
